Organism: Homo sapiens
Source: Enrichr library PhenGenI Association 2021
Set type: genes mapped to variants associated with a trait
Resource: https://www.ncbi.nlm.nih.gov/gap/phegeni

Genes (225):
GJA1, L3MBTL4, SOX9, ZNF608, CYB5AP3, LOC102723370, MRPL2P1, INSR, FXYD2, ATP8B3, CAMTA1, MPPED2, INSIG2, LOC100506444, KCNQ1DN, ARL6IP1P3, TP53I11, CDK14, PARD3, PGBD4P8, RNA5SP23, DOCK10, RPS3AP5, CDKN1C, MIR552,
RPL7P46, ZBTB43, ABO, PCDH7, ANGPTL6, KCNS3, TMEM196, FAM53B-AS1, RPL26P36, LMX1B, SPTLC1P2, SRIP1, FAM227B, PRDM11, RDH14, ENTPD4, FOXE1, NXPH2, DSCAML1, RPS26P24, ARHGAP16P, FRY, ROR1, LOC101929147, PTPN14,
TSPAN18, ANK1, PDE8B, TOMM22P6, BBX, RPS3AP17, MGAT5, NRG3, MAGEC2, MAF, RAPGEF5, OBI1-AS1, SCN9A, MIR4494, SNORD138, HNRNPKP3, KLHL14, DUSP10, HNRNPCP4, CDCA7L, TTN, NOL8P1, DCDC1, EIF4BP1, C1orf54,
SASH1, RNU7-2P, RPS17P11, THBS4-AS1, DHX15, ABRA, XKR4, MED27, ITGA1, VWC2, PCBD1, HEMGN, EN1, LINC00615, MIR4300, GLIS3, TTN-AS1, LAG3, OSMR-DT, HSPA4L, DYRK1A, RPS27P10, MIR924HG, TPCN2, RPAP3,
LINC00609, CNR1, LOC284930, CREB5, DNM2, NTM, CDC14C, DPP6, CAPZB, THBS4, ANGPT1, ENSA, MAFTRR, CASC20, RPL23AP59, MTMR7, CCDC54, LINC01179, RNA5SP431, DET1, UNC5B, LOC283440, HACE1, SLCO3A1, WARS2,
PLEKHH2, DCLK2, RPL23P11, RPL31P14, AIPL1, SDK1, PTGFR, TRAM1L1, C10orf120, SHFL, SAMD5, PRKN, YWHAZP5, SSPN, SLC25A51, ETV1, LINC00673, RPL10AP9, LOC101929374, HMGB1P46, MAP3K7, IGF1, TTC21A, HAVCR1P2, NRG1,
MRPS35P1, ZDHHC21, WBP11P1, CELF2, LINC00348, DMBT1L1, KRT18P13, THADA, LUZP2, ST13P18, RPL6P5, KATNBL1P4, ATP5MGP4, SPANXN4, RABEPKP1, NUDCD1, IGFBP5, ANP32B, ROR1-AS1, PMCH, DPP10, EIF4EBP2P3, ITPK1-AS1, HMGN2P29, ZHX2,
MICOS10, ZNF275, DYNLRB2, AHR, POU3F2, HAO2, SNX13, BAZ2B, LINC01019, RPL9P23, EEF1AKMT2, PDE10A, QRSL1P2, ELK1P1, OTOL1, NFIA, SMARCA2, CPS1-IT1, PHACTR1, AGBL4, FGF7, VAV3, RPS3P7, JAZF1, C1orf94,
GRID1-AS1, PPP1R1AP2, CASC9, HPS1, MIR3650, KCNJ6, LNX1, RPL6P18, LINC01512, MRPS36P1, RPL12P40, TIFA, MIR573, PYROXD2, RPL6P2, VEGFA, AAK1, COL15A1, RAMP3, TCEA2, VCAN, ZFP92, MIR1179, VN1R70P, CADM2

Set: Thyrotropin
